Gene set: GOBP_INTERLEUKIN_2_PRODUCTION
Species: Mus musculus
Database: MSigDB 2026.2.Mm, GO biological process
Description: interleukin-2 production
Exact source: GO:0032623

Members (68):
Abl1 Abl2 Anxa1 Btnl2 Card11 Card9 Carmil2 Ccr2 Cd1d1 Cd276 Cd28 Cd34 Cd3e Cd83 Ceacam1 Clec2i Clec7a Defb25 Ezr Fcer1g Foxp3 Gata3 Glmn Gpr174 Havcr2
Hdac7 Homer2 Homer3 Il17f Il1a Il1b Il20rb Irf4 Kat5 Lag3 Laptm5 Malt1 Map3k7 Nav3 Nod2 Nr1h4 Pde4b Pde4d Plcg2 Pnp Pnp2 Prkcq Prkd2 Prnp Ptprc
Ripk2 Rps3 Runx1 Sash3 Sftpd Sptbn1 Stat5a Stat5b Stoml2 Tbx21 Tnfaip3 Tnfsf4 Traf2 Traf6 Vsig4 Vtcn1 Xcl1 Zfp36
